antifungal innate immune response
Mus musculus, Gene Ontology annotations

An defense response against a fungus mediated through an innate immune response. An innate immune response is mediated by germline encoded components that directly recognize components of potential pathogens.

Identifier: GO:0061760
Parent terms: is a innate immune response; is a defense response to fungus
Aspect: biological process
Evidence codes: IBA biological aspect of ancestor; IDA direct assay; IEA electronic annotation; IMP mutant phenotype; ISO sequence orthology; ISS sequence or structural similarity

Genes annotated directly (12):
- Bcl10 (B cell leukemia/lymphoma 10): involved in, IDA PMID:22265677
- Card9 (caspase recruitment domain family, member 9): involved in, IDA PMID:22265677; IMP PMID:24470469; IMP PMID:25621893; IMP PMID:26679537; 5 more
- Clec4a2 (C-type lectin domain family 4, member a2): involved in, IBA
- Clec4d (C-type lectin domain family 4, member d): involved in, IMP PMID:23911656; ISS; IBA; IEA; 1 more
- Clec4e (C-type lectin domain family 4, member e): involved in, IMP PMID:18490740; IBA
- Clec4n (C-type lectin domain family 4, member n): involved in, IMP (occurs in macrophage) PMID:22041900; IMP PMID:32358020; IBA
- Clec7a (C-type lectin domain family 7, member a): involved in, IMP PMID:17159984; IDA (occurs in dendritic cell; part of response to yeast) PMID:19136564; IMP PMID:32358020
- Cx3cr1 (C-X3-C motif chemokine receptor 1): involved in, IMP PMID:29326275; IEA; ISO
- Defb42 (defensin beta 42): involved in, IBA; IEA; ISO
- Myo1f (myosin IF): involved in, ISS; ISO
- Plcg2 (phospholipase C, gamma 2): involved in, IMP (occurs in macrophage) PMID:22041900
- Rarres2 (retinoic acid receptor responder (tazarotene induced) 2): involved in, IEA; ISO

Genes annotated directly: involved in, ISO (4):
Gapdhrt2 Defb19 Gapdh Gapdhrt
